Organism: Candida dubliniensis CD36
Source: Gene Ontology annotations
Aspect: biological process
Evidence codes: IEA electronic annotation

Genes annotated directly (1):
- HST6 (ATP-binding cassette alpha-factor transporter): acts upstream of or within, IEA

GO term: peptide pheromone export by transmembrane transport
The directed movement of a peptide pheromone across a membrane and out of a cell.
Identifier: GO:0090539
Synonyms: peptide pheromone export by membrane transport
Parent terms: is a peptide pheromone export; is a export across plasma membrane
